# WAIST-TO-HIP RATIO ADJUSTED FOR BMI (AGE LESS THAN50)

Organism: Homo sapiens
Source: Enrichr library GWAS Catalog 2025
Set type: genes mapped to variants associated with a trait
Resource: https://www.ebi.ac.uk/gwas

Genes (113):
ABCA4 ADAMTS9 ANKRD55 ATF7 B4GALT7 BPNT1 CAND2 CAPN11 CHMP7 COBLL1 CRIP3 DBN1 DDX41 DLK2 DOK3 ECHDC1 EPRS1 EYA2 F12 F13A1 FAM13A FAM153A FAM193B FGFR4 GPRIN3
GRB14 GRK6 GTPBP2 HERC3 HERC5 HERC6 HK3 HOXC10 HOXC11 HOXC12 HOXC13 HOXC4 HOXC5 HOXC6 HOXC8 HOXC9 IQSEC1 KIAA0408 LMAN2 LOXL2 LRRC73 LY86 LYPLAL1 MAD2L1BP MAP3K1
MAP3K12 MEIS1 MIER3 MKRN2 MRPL4 MRPS18A MTCL3 MXD3 NAP1L5 NFE2L3 NKX2-6 NKX3-1 NPFF NSD1 OCSTAMP PCBP2 PDLIM7 PFN3 PIGY POLH POLR1C PPARG PRICKLE2 PRR7 PYURF
R3HCC1 RAB24 RAF1 RGS14 RPL32 RREB1 RSPH9 SCN3A SETD9 SLC13A3 SLC22A7 SLC25A37 SLC29A1 SLC2A10 SLC30A10 SLC34A1 SLC35B2 SLC38A11 STC1 SYN2 TARBP2 TIGD2 TIMP4 TJAP1 TMED9
TMEM40 TMEM63B TP53RK TSEN2 UIMC1 UNC5A VEGFA XPO5 YIPF3 ZMYND8 ZNF318 ZNF334 ZNF346
